NONHSAG021100
Homo sapiens, miEAA, NPInter mature

microRNAs (5):
hsa-miR-129-5p hsa-miR-129-2-3p hsa-miR-22-3p hsa-miR-5195-3p hsa-miR-532-3p
